GO term: regulation of myoblast fusion
Species: Sus scrofa
Database: Gene Ontology annotations
Description: Any process that modulates the frequency, rate or extent of myoblast fusion.
Identifier: GO:1901739
Parent terms: is a regulation of syncytium formation by plasma membrane fusion
Regulates: regulates myoblast fusion
Child terms with annotated genes: negative regulation of myoblast fusion (1); positive regulation of myoblast fusion (5)
Aspect: biological process
Evidence codes: IBA biological aspect of ancestor; IEA electronic annotation; ISS sequence or structural similarity

Genes annotated directly (2):
- PLEKHO1 (pleckstrin homology domain containing O1): involved in, IBA
- MYOG (myogenin): involved in, IEA; ISS

Further genes annotated to more specific terms (6):
ADGRB1, CD53, CFLAR, EHD2, MYOD1, SCGB3A1
